Organism: Rattus norvegicus
Source: Gene Ontology annotations
Aspect: biological process
Evidence codes: IBA biological aspect of ancestor; ISO sequence orthology; TAS traceable author statement

Genes annotated directly (2):
- Dpyd (dihydropyrimidine dehydrogenase): involved in, ISO
- Uox (urate oxidase): involved in, TAS PMID:3182808; IBA

Further genes annotated to more specific terms (4):
- Xdh (xanthine dehydrogenase)
- Urah (urate (5-hydroxyiso-) hydrolase)
- Gda (guanine deaminase)
- Urad (ureidoimidazoline (2-oxo-4-hydroxy-4-carboxy-5-) decarboxylase)

GO term: purine nucleobase catabolic process
The chemical reactions and pathways resulting in the breakdown of purine nucleobases, one of the two classes of nitrogen-containing ring compounds found in DNA and RNA, which include adenine and guanine.
Identifier: GO:0006145
Synonyms: purine base breakdown; purine base catabolic process; purine base catabolism; purine base degradation
Parent terms: is a purine nucleobase metabolic process; is a nucleobase catabolic process; is a purine-containing compound catabolic process
Child terms with annotated genes: guanine catabolic process (4); hypoxanthine catabolic process (3); xanthine catabolic process (3)
